Organism: Homo sapiens
Source: Probes & Drugs

Targets (4):
- CYP3A4 (cytochrome P450 family 3 subfamily A member 4): biochemical pActivity 5.65
- CYP2C9 (cytochrome P450 family 2 subfamily C member 9): biochemical pActivity 6.36
- CYP2C19 (cytochrome P450 family 2 subfamily C member 19): biochemical pActivity 6.05
- PLK4 (polo like kinase 4): biochemical pActivity 8.82

Compound: PD081516
